# ELK1 (part 3 of 4)

Organism: Homo sapiens
Source: Harmonizome dataset ENCODE Transcription Factor Targets
Set type: transcription factor
Association: target gene-transcription factor associations by binding of transcription factor near transcription start site of gene
Measurement: transcription factor DNA-binding by ChIP-seq

ELK1, member of ETS oncogene family. This gene is a member of the Ets family of transcription factors and of the ternary complex factor (TCF) subfamily. Proteins of the TCF subfamily form a ternary complex by binding to the the serum response factor and the serum response element in the promoter of the c-fos proto-oncogene. The protein encoded by this gene is a nuclear target for the ras-raf-MAPK signaling cascade. This gene produces multiple isoforms by using alternative translational start codons and by alternative splicing. Related pseudogenes have been identified on chromosomes 7 and 14. [provided by RefSeq, Mar 2012] (NCBI Entrez Gene Database, 2002)

Genes, continued:
TPST1, MRPL51, SYNCRIP, LUZP1, LOC100288069, ACKR3, MBD3, SGO2, ATP5MG, MBNL1, DNAJA1, SPINK4, STAT6, PIP4P1, TMED2, KLHDC3, PDPR, MIR615, NDUFA3, SLC25A37, FLJ25758, KLHL21, COCH, CCDC112, C19orf47,
GOLGA2, TBC1D3F, RPL36A-HNRNPH2, RELL2, PPM1A, POLD1, TEN1, ASXL2, AARSD1, MTRR, SLC7A1, C21orf91, LETMD1, MARF1, CDC7, GCLC, CASKIN2, ACOT7, STEEP1, MGLL, FBXL6, PSAP, BAZ2A, HBS1L, NEK3,
SNX20, SEPTIN9, MELTF-AS1, TMED7, MAFG-AS1, FN3KRP, LOC100507634, C5orf15, CCNE2, EIF3E, FBXL13, LOC100131289, SOX13, LMBR1L, ALG13, JMY, NIT2, DPM2, KCNH1, LEO1, PRSS30P, TMEM170B, VPS26C, EML6, PSMG3,
RAB11B, EXOSC1, CYTH2, EPDR1, FAT1, ERCC4, MIR4750, MPHOSPH6, PLCD3, FIBP, GUCA2A, AP5S1, N4BP2L2, MIR4733, ARMC9, CCDC122, PELP1, NR2C2, CD14, SNORD78, ELAC1, ITPRIPL2, AKNA, EMG1, LTBR,
CCDC32, ITPK1, CPOX, TREML2, TLE2, HACD3, GPD2, GLMP, SNORA71E, LIN52, STRAP, ERAP2, RPL13AP20, COMT, SKAP2, KLHDC9, CMTR1, OTUD4, HAVCR2, RPS3, FAM131A, MTMR8, PAH, RER1, NUBP1,
ATP5PB, H3C7, PPP6R3, NSL1, PPP4R3A, CHDH, MIR636, ITSN2, SMAGP, PTPRCAP, LHX2, IFFO1, ANKRD20A5P, DUT, ISOC2, SPAG16, PARS2, TAF1C, NDUFAF6, CNBP, RPL15, BICDL3P, ALAD, PDP2, INPP5D,
BZW2, FOXA3, DPYD, ANKRD12, SURF4, DNAH7, FARS2, LRRC56, MEIS2, CT62, NSD1, ELMO1, CRYZ, SNORD31, IL7, CCL3, MIR4523, DNA2, OR10A5, SNAI1, DNAAF19, LOC93622, BCKDHA, TNFSF14, MIR3936HG,
LRPAP1, RTKN, EFCAB6, CSTF2, GDPGP1, LSM1, ARIH2OS, CYBC1, HEBP1, RELCH, GATM, LSM7, SNORD22, AP5Z1, BRI3BP, ABT1, SNORA71D, MTERF4, RITA1, FLJ13224, MYH1, HORMAD2, SRXN1, GAS2L3, ENTR1,
COX11, GOSR1, RPL24, PEF1, MAFA, TP53I3, LOC100289511, QRFP, MRPL34, TMEM219, GTSF1, SLC35E3, TNKS2, RECQL4, SDHAF1, MADD, RIC8B, MTERF1, DCAF4, CCDC80, NEIL2, RIN1, ATP6V1E1, SHLD2, FMO4,
ATG13, TLCD4-RWDD3, ST3GAL2, PSMB7, ABLIM2, STXBP4, CCDC163, PIM3, MOB1B, MIR4522, SNORD105B, DCUN1D2, PSD3, MTMR11, PA2G4, TNFRSF12A, COQ10B, KRABD3, SMC4, STRN3, SLC33A1, NUP54, RASSF1, TMEM201, ALX1,
NAT10, TMOD3, IRX3, C5orf24, SENP3-EIF4A1, RPLP2, INTS11, STIMATE-MUSTN1, KARS1, PML, FSD1L, MAP3K12, RCOR1, ARFGAP1, VSIR, AGFG1, PRC1, RNASEH2B, ITGB3BP, NDEL1, SEC14L1, MBP, MTARC1, TOR2A, MIR4658,
BRAP, RASA3, BCL2L11, PFN4, SCAMP3, LOC100130880, MRPL55, FCF1, MIR4439, DENND1C, ANKRD18A, C1orf220, PC, STK11, GPR160, LENG1, MED19, LOC283194, SLC6A8, LINC00229, RAF1, PDIA5, EP400, DDX23, CCN3,
HINT2, PSORS1C2, TIMM22, HMG20B, CBR1, SLC35G1, TIGD4, BPTF, BTN3A3, C12orf57, ANKRD42, THOC7, CASP8AP2, AGBL5, COIL, PFKL, NAF1, PHTF2, CPSF7, PLEKHM3, ARHGAP12, SHROOM1, AKT1S1, TM4SF19-DYNLT2B, RPRD1A,
TIMP4, PRAF2, ERRFI1, RRM2B, PHOSPHO1, NTN5, LOC100506207, TATDN2, EIF2AK4, GPATCH3, NRARP, IRF1, TMEM33, LRRC57, MKS1, ARFIP1, NBR2, NUP205, ARHGAP29, RNF166, INPP1, RNF181, COX4I1, H2BC26, TMEM101,
LY6S-AS1, CARD10, DLG5, SMAD7, EVI2B, CCNL2, C9orf72, TMEM259, PSMD10, RRAS, PIGS, COPS3, BEST4, ESYT2, ALDH5A1, CEP131, LOC389247, PPP4R3B, MCRIP2, RAB3A, CACTIN, KPNB1, GCSH, RNF214, PFN1,
THG1L, ATXN7L2, ST7-OT4, DNMT3A, SLC35E2B, APTX, RBBP7, PSMD9, ENDOV, TESPA1, RHOT1, SMARCE1, RRN3P1, KDM2B, EXTL2, MUL1, NDUFA13, ANPEP, MAPKAPK5-AS1, HSD17B11, CERS5, NUCB2, SLC39A1, OPA1, NDUFA7,
SIRT5, SOX4, LRRC36, MTMR10, BRI3, ATXN7L3B, ARL2BP, GMIP, MED4, FAM241A, ANAPC4, DLEU2, PIGM, TIMMDC1, ANO3, CCDC138, GOT1, STK10, BATF2, ERN1, LOC286059, OTUB2, RNF170, RNF146, ASAH1,
FAM124A, PSME4, DIS3, ARHGAP33, SNORA4, LOC283332, NPRL3, ESS2, TACR1, SLC5A3, EDEM1, AFG2A, CAD, CYB561D1, TES, SLC25A19, SLC38A7, C11orf58, LDOC1, CABP1, NKAPP1, PRDM8, PIGV, SARM1, BCCIP,
SOCS1, DCLRE1C, RAB33B, PLCB3, SNORA57, STAC, JUND, MAP9, SFT2D1, MIR3652, DENND1B, PRKAG1, ANGEL1, RPS21, EIF4A3, THRAP3, KCNQ1OT1, ATP5F1C, SNORD36A, PTPN2, SNORD34, ANKRD13D, DISP3, CEP170, EIF4B,
ACTL6A, TBC1D24, ARF4, DERL3, N4BP2, IARS2, TNFRSF10D, SETMAR, KANSL1L, RRP36, GLRX3, CSRNP2, MNT, CAMSAP2, MANEA, CBX4, MIR193B, FUNDC2, FCSK, ATXN1L, DSTN, PRRG1, MIR449C, PPP1R12A, MED24,
HNRNPLL, PRMT2IP, RNU11, NOCT, STK11IP, SEL1L3, PPFIA3, MIR1248, HSPD1, AP3S1, ELP1, PHETA1, LCLAT1, ADK, CENPE, PTPN6, SARS1, BRD8, LAMB2, INPP5F, PLPP6, ELL2, CBY3, ALK, AIMP1,
SFTPC, ADGRE5, GEMIN2, SPATA33, ERBB2, SSB, TEAD4, KLRD1, RAB27B, EXOSC6, HCFC2, GPR157, PTPRS, CHRNA5, FLCN, LINC00473, CTNNBIP1, OLIG2, DDX54, PHKG1, TANC1, TIPE2, ALCAM, MDP1, HS2ST1,
BTBD1, EFHD2, FRS3, FAH, SLC75A1, CDC14B, RASAL3, AMOTL2, TMEM238, RFX3, MIR150, DYNC2LI1, TBC1D22B, EMD, ERAL1, DGCR6L, PHF23, INO80D, SMC3, SCARNA16, ALDH9A1, SNORA14B, PDHX, NOL11, SVIP,
ATP6V1A, DAPK2, SLC35B4, ARHGDIB, SCN9A, COL6A4P1, COQ5, EEF1B2, RAB19, PDZD8, NPRL2, NUP85, GAB2, IGF1, FGD4, TNPO3, LAPTM4B, MRPS24, RPS6KB2, CETN3, SLC7A11, IQUB, CNNM3, HAUS7, BABAM1,
SNORD80, FOXO1, FBH1, SLAMF1, DDX1, CNOT8, MSL3, KCNB1, ELOVL6, CTDSP2, GAS1, MAP2K2, CYB5R1, JUN, SLC10A7, CLEC16A, IFI27L2, SIT1, MCAT, HNRNPL, PURA, RBMX2, SDHAF4, GADD45G, ASB7,
ARMC10, DNM1, SS18, CILK1, PIDD1, NT5C2, ABHD14B, MIR4513, SNRNP200, NUDCD2, EZH2, PAFAH2, CIT, DDIAS, SHCBP1, MTERF3, GBGT1, C7orf25, TNFSF9, KLHL3, PTS, IRF7, CYC1, MEPCE, NFKBID,
RCC1, ARPC1A, KNSTRN, CTSV, FBXO22, EID2, THAP12, GTF2F2, ATRIP, RSF1, TEX9, ATXN7L3, LYRM2, KRT18, MZT2B, PPIA, AAAS, MIR1914, RFTN1, CEP83, ERLEC1, MBD4, LINC00466, DCLRE1A, L2HGDH,
SUN2, NCBP2, GP6, ACSL5, CORO7-PAM16, ABHD14A, SELENOW, SENP7, CIMIP5, LIMK2, RIT1, HS3ST3B1, ERGIC3, RSL24D1, TAF9, SUSD6, MRPL33, MAGI1, ARHGAP11B, CENPM, CCSAP, CHERP, HMBOX1, LDLR, NSMCE3,
SLC25A10, LOC646938, ERF, CBFB, FAM76B, REV3L, LOC91450, TOE1, PAX5, ANKS1A, TEX261, POGLUT3, SLC35F3, SLC49A3, KAT6B, ANKHD1, NFS1, DOCK5, IPMK, MTMR12, TEX30, PDCD2, SMTN, MIR1282, SNRK,
RNF26, TMX2, THBS3, JMJD7, DYNLT4, IGF1R, GOLM2, C11orf24, GOLPH3, CD276, C11ORF48, FHIP1A, H3-3B, FLT3LG, ACAD8, TNFRSF25, ORC3, MIR3913-1, TMEM126A, MAK16, LOC100130992, STX1A, NOTCH1, TIMM9, MAP3K7,
CCER1, NBEAL1, RASA2, TIMM10, FYN, PEX11A, PAICS, DDX19A, DTD1, SCAND2P, MEST, STT3B, ACBD7, SLC9A7, C12orf43, LOC100130673, MTARC2, ARAP2, CBY1, MIR4741, PDK3, C2CD4D, AKAP11, RNF182, TMEM38B,
CDHR2, INO80E, CRY2, GPATCH8, NUP50, TBC1D22A, LMBR1, TAF12, ANK2, GSK3B, COQ2, TMEM69, MCUR1, DHX34, PHLPP1, PEMT, SEMA4A, CHP1, S100A5, EI24, MRGPRG-AS1, FGFR1OP2, TNNI2, MON1A, ADISSP,
AKT1, CST3, ING5, COPE, MROH8, NEURL4, TNFRSF14, KCNJ11, SLX9, SARNP, AAMDC, MRPL28, RAPGEF3, HSPG2, ARHGAP25, DTNBP1, MAMSTR, CHMP1A, G3BP1, SNORD101, RMND5B, IGSF8, RAC1, TIMM21, C9orf78,
GBX2, GGACT, POLR1B, SCARB2, GTF3C5, PIP5K1B, ABHD13, MTIF2, SLC1A4, MIR2277, CTNND1, MPHOSPH9, P2RX6P, FAM117A, RNF113A, BAIAP3, TBCA, APOOL, PPP6R2, NSDHL, AIG1, POLRMT, CCDC57, HACL2, SENP2,
IQCB1, CLU, SNAPC3, AHCY, CA2, OAS3, CFAP410, PCYT1A, MIR4289, PABPC1L, MIR4482, FZD6, PIK3R6, EIF4EBP1, ATP5ME, EMP2, CYTH4, GTPBP4, DEXI, IDS, MBLAC1, HTATIP2, GANAB, SLC38A10, CCDC167,
PRRT2, PPP1R15A, HIGD1A, NCLN, LAGE3, S100A11, GRHL1, PHOSPHO2, GFM1, AMZ2, MIR3648-1, FBXO3, IPPK, NIFK, RBL2, APOA5, NUP88, CTSD, IL13RA1, RLF, DENND6B, PDLIM2, MYZAP, THSD1P1, CXorf58,
ANKRD27, ARL3, FBXW7, EFCAB13, SNCG, MGAT5B, FKTN, ABHD18, ALKBH4, SLC25A27, EEF1D, ARRB2, GMPR2, ATP11B, LRRC47, FAM81A, C1QBP, KIF6, MIR504, LOC643770, EFHC1, LMO4, BET1L, TAF2, NSUN2,
RREB1, FLNC, DKC1, MINDY2, COQ3, AEBP2, SPAG9, LPCAT1, CCS, RBM12B, TBC1D10C, WASHC2C, SRSF7, LOC100270746, THAP1, RAB21, ATAD1, ABCB6, LSM3, HPS6, BANF1, ABHD15, KLHL2, FAM86DP, ME1,
EIF4G3, PRPF31, SNORD100, IFITM1, DNLZ, LPAR5, MIR1250, SSTR1, PDCL, SNORA12, SNX10, TBC1D12, NUP58, SLC2A4, SKI, CDK19, GCFC2, RELA, MAPK11, GLDC, SCAI, RNASET2, MBTPS2, ITLN1, BLOC1S1-RDH5,
CABLES2, DUS2, NISCH, KLHDC4, RAB5A, KSR1, CEP19, MYORG, PCDH9, FAM185A, SNORD18A, MIR143, LITAF, HECTD2, SORL1, PRKCSH, RNF32, TMEM183A, CEP350, MRPS34, RASAL1, PGAP1, PRMT9, SLC44A2, DICER1,
SLC25A4, RNF220, CASC2, CSDE1, DNAJA4, G3BP2, ATP5F1B, HUS1, KRT13, ANKRD36B, KBTBD7, KCNJ18, NEK2, PDCD6, RFXANK, CA13, NUDT13, FAHD2A, RPL27, MRPL48, METTL26, ATL3, AMACR, DNAAF4-CCPG1, BRIX1,
MAP3K6, MSANTD2, POLR3K, BRK1, HACD4, AZIN1, LMAN2L, TIMM44, PIBF1, CWC15, TAS1R1, DAP3, PCMTD2, CDCA8, BPGM, THAP2, MCMBP, ALDH16A1, SNORD54, LOC339803, LOC100133091, CASP4, SOCS2, GFOD3P, REL,
IDH1, ABHD17C, RAB35, MPZL3, IRF2BPL, ILK, AASDHPPT, PSMG4, SEC23A, CKAP2L, MIR4287, MIR425, RSRP1, SPAG5-AS1, EPC1, LGALS17A, GALNT5, FKBP9, PRDX6, HSPB6, DCAF5, SMC6, MIR3175, TOMM22, PPIL1,
COMMD1, SCARNA13, PGD, ADAMTS6, MAP2K6, ST8SIA4, CD70, ARID4A, LMNA, MIR4669, ARHGAP1, RAC3, CTBP1-DT, NUDT1, SCARA3, SGSH, PVT1, HAL, CCDC86, COX14, MPZL2, INTS13, JAGN1, MAF1, NBL1,
MESD, LILRB1, GDF9, IDH3G, RPL39L, TMEM59, RAD9A, ABCB7, MIR4471, STX2, HOXB9, SERINC1, AMPD2, MAP3K4, MASTL, IDE, RABGEF1, ACTB, PSMG2, TBC1D15, TBCK, NUDT4, LOC100630923, PDSS2, SDR16C5,
FLAD1, DBP, FSIP2, RBM5, CACFD1, ELK3, MVK, TEX10, HMGB2, LENG8, MIR3618, FGFBP3, RNGTT, FAAP20, MEGF9, CDC25B, GLUD2, BMPR1A, CD44, ADAT1, CDK7, SHMT2, MIR1469, CLPTM1L, KIF9,
CCT6A, TPM1, DNAJB9, LIAT1, STRBP, MRPS28, LOC728613, ARHGEF18, MRPL45, RABL3, COX15, LRRC23, MIR4792, COPS9, SRP54, PPIL2, PLAAT3, CLDND2, AFG2B, SLC25A1, LMTK2, ARPC4-TTLL3, FLVCR1, HRH1, PLEKHB2,
PLEKHN1, SCYL3, DNAJC27, KLHL22, CALM1, TMEM184A, LINC00494, FAM89A, LRP11, ALOXE3, PPP1R35, GYG1, ACOX3, RAB26, FARSB, CNPY4, SMAD6, STK17A, FERMT2, RAD23B, DYSF, MRPL4, TMEM87A, CACNA1S, KLHL42,
RNF38, HIKESHI, DR1, SLC52A2, TCFL5, TRAPPC8, STMP1, GTF3C1, TMEM175, H2BC7, BCL3, RBM47, MCM10, GPATCH2, BRD3OS, ARHGAP17, RPP40, SFT2D3, SAMD13, SH3RF1, CTTN, SEC24B-AS1, CHST7, MIR195, CYB5B,
THAP8, SNORA50C, MAGEF1, ARMC8, IST1, POC1A, TMEM140, CPSF4, HEY1, STEAP3, MDN1, MAGEB2, SORD, SAMD12-AS1, TARBP1, KDM4C, PLEKHM1P1, DHX58, MEAK7, PIK3R5, KPNA3, DCAF10, NLRC3, TRABD, ANKRD65,
CLYBL, OSTM1, CCND2, MOSPD1, QTMAN, EIF2S2, LMNTD1, RNASE7, EIF2AK3, CDK11B, PRIM1, MAN2A1, RBM12, CFAP58, TLCD5, STPG1, STXBP1, EIF2S3, ISLR2, RAB5C, NUCB1, DYNLT3, RPL22L1, NLRP1, TBC1D13,
PAM16, ARMC12, RAC2, SCAF8, EIF4E2, FTCDNL1, MIR423, TPST2, SUPT16H, LOC100289230, CALR, METTL9, DOLPP1, SLC20A2, FRMD5, SRSF8, SH2D2A, CCDC50, CCDC13, SMARCD1, SNHG8, GINS2, SPSB3, COX7A2, HERC5,
NEXMIF, ANKRD40, TRA2B, EDN1, PHC1, IFIT2, MTPAP, NKRF, HLTF, FAM86FP, ESRP2, CSNK2A2, MIA3, TBL2, TNFRSF4, SSH3, CYP4F12, RNF6, SERAC1, AIM2, COL1A1, PCNX2, ARRDC1, EGR4, MFHAS1,
GPR63, DNAJC7, GPRASP3, JTB, DLX2, HARS1, HIF1AN, ARHGAP24, TP53RK, TOR4A, PAG1, NCAPH, EDC4, CNNM4, ST20, IQCH, PICK1, CIMAP1C, NKG7, AGPS, TMLHE, GOLIM4, NFKB2, NAXE, AKR1B15,
TRAF2, REC8, WASHC2A, SLC30A7, NDUFS5, TARBP2, AP4E1, PLA2G6, SNORD49A, SERTAD3, TMEM97, NFKBIB, CASD1, PTRH2, SNRNP25, MIR567, TCTN2, BORCS6, MIR1538, ATM, IFT38, RPUSD4, TOP2B, SEC16A, DYNLT2,
RLIG1, CBFA2T3, FYRD1, NEUROG2, GEMIN5, ATPAF1, RTCA, NIPSNAP1, TOMM20L, KIAA0586, STARD7, PHF14, TCF7L2, PLK3, FKBP10, ATXN1, SIRAL2, IBA57, THOC6, HNRNPH2, KLF16, LOC100506548, SUGT1P1, TOP1, KLF5,
BASP1-AS1, PTEN, DUSP4, SAR1B, KLHL17, RAB10, DBN1, SPATS2, IVNS1ABP, TOMM34, LOC100131496, MRPL23, TMEM11, FGF18, SOS2, DDX11L2, CARD11, PSMB10, FBXL12, SHC2, GPAT4, MBNL3, TFPT, GNPDA2, LINC03033,
POLH, NRSN2, PNP, PRDM10, MYO10, PHB2, H3C4, DDX28, PARP2, PIK3R3, SS18L1, LINC02860, DCAF8, LAMTOR3, G6PD, RWDD3, PRR15, KNOP1, SRRM1, LRRC73, MAP2K4, SHOC2, CDR2, SNORD45C, LAMTOR5,
RASEF, LETM1, RGS14, LINC00526, TAGLN, SPRED2, CCDC157, TGFA, TNFSF13, MIR3180-4, ERMN, DNAJC25, OSGIN1, SREBF2, EIF3L, GCHFR, PRMT1, LRP5, RDH13, ATXN7, CDCA7L, COPS7B, IER3, KPNA2, PDPK1,
BCAS2, SMC1B, ARL6IP5, MIR3656, ADCY4, DUSP11, POPDC3, COQ7, SNTB2, GNB2, SACK1E, MAP3K21, EYA3, KCMF1, GINS3, RNF34, CIAPIN1, TMEM105, DENND2B, DPYSL4, NOB1, SNORA26, L3MBTL1, DDX60L, GSR,
RUMY4, GCLM, PFDN1, POFUT4, ERP29, BLVRA, ITIH4, MIR1260B, GLO1, S100A6, OTUB1, MIR3917, CFAP61, MLST8, CEP76, ADGRG6, RNF103, LDLRAP1, OR8B8, SPATA18, RRN3, CCDC152, SPHK2, TAFA3, ATP5MF,
DNAAF8, FKBP8, GAB1, TRAF3IP2, HIC1, NCDN, MYL6, SNORD88C, SNORA17A, DHRS4-AS1, PLS3, ANP32A, THYN1, C19orf12, FAM53C, HSBP1, SUGT1, CCNC, PLBD2, BUB3, FOXN3, MRPS2, SPIB, STAG3L4, SNRPD3,
ELAVL1, KMT2D, SYNJ2BP, SLC3A2, MIR4521, SERHL2, DLEU1, TMEM123, KDF1, FHIP2A, PARP14, HMGN3, GTF3A, CDK20, NSUN6, CAPN8, TNFRSF21, SPECC1L, TMTC2, CCDC110, NDFIP2, PKP2, NDUFAF3, PIK3C3, SMG9,
PACRGL, HOXA7, ARL10, LOC150776, KICS2, TCEA2, NDUFS8, PTGER3, ARMH1, GPR108, AGBL2, STK26, RBM6, RASGRP1, MIR1908, MARS1, ATP6V1C1, C16orf46, CYB561D2, RASIP1, SAMD5, CDH17, SLC30A6, CRELD2, ANO8,
AKR1A1, LRRC8C-DT, POP1, RHOF, KDM4A, MBD2, MAP2, TMEM256-PLSCR3, R3HCC1L, SFXN4, ST3GAL1, NKAPD1, VCF2, LOC100287944, GRK3, CHCHD3, RPE, ERC2-IT1, PHF10, TEC, PPARGC1B, ANAPC15, LOC100288911, PLEK2, PSMA3-AS1,
RBIS, MAP1S, PROSER1, TMF1, RNF8, RBM8A, SLC25A5, C1orf56, SLC10A3, RMRP, RPRD1B, POLR3H, MIR301B, KLHL7, PEX2, SNORD16, STXBP5, SYNGR4, FFAR2, MIR1915, GADD45A, TBX3, CHPF2, DDX21, CAV1,
CDKN2B, MFAP1, SNX8, CLDN23, ACSS1, SLC27A4, EVI5, GPR132, HINT3, FTX, TFE3, ROM1, RPL12, LOC100268168, ACVRL1, LOC100270804, SRBD1, DDOST, SAP30L, EPHA5, AHSA2P, SYT17, MIMS2, CDK8, THAP6,
RBM12B-AS1, PKM, MBOAT1, LSM14A, HOOK2, IFNAR1, CENATAC, ARL4A, GABPA, LOC100134368, PCNX1, ERCC1, RIMOC1, CDC73, AHI1-DT, MECP2, SNORD79, RAB13, SLC35D4, PIK3IP1, PCGF5, SSR4, SLC4A1AP, FRG1, DNAJB1,
CRYBB2P1, BORA, DUSP7, HOXC11, NHP2, SIGMAR1, C6orf89, PNRC2, NUP93, PI4K2B, ROCK2, MED25, RCAN3, SLC31A2, CREB3L4, EEFSEC, PRPF19, GUSB, KRTCAP2, CDKN2B-AS1, SNORD111B, NUF2, TRAFD1, THOP1, CAST,
NAGPA, NR5A2, CPNE1, PEX1, S100A10, MKRN2, FBXO21, LINC02875, JARID2, KPNA5, SH3RF2, BRWD1-AS1, GUSBP1, ARV1, CFAP77, DTL, LOC143666, IL6, KYAT1, PDCD7, TMPRSS3, GGH, SUMF1, ABLIM3, ZNF22-AS1,
COX7A2L, EFEMP2, FAM120B, MAPK8IP3, NIPSNAP2, EPHB2, FAF1, CDKN1A, IFITM2, BLOC1S2, PNN, CYFIP2, RGS9BP, SETX, SLC27A3, PSMB1, CYB5A, NCF2, RPN1, CNOT1, RABGGTA, SPOUT1, SLC68A1, PSMC6, CCN1,
AIPL1, ISCA2, NRIP1, NOTCH2NLA, DOCK1, MALAT1, SNORD15A, RANBP10, COX5B, DNAJC18, EPB41L2, TDP2, SNHG20, GPR183, TNFRSF19, FUT8, ITGB2, KAT7, DLD, COPB1, CTDSPL2, TIGD5, LOC727710, BMP2K, FAM43A,
MRTO4, TPX2, ADAM19, LAMA3, SAFB2, NDUFA1, RPS26, PLA2G4A, ACTR3C, RPL5, BAZ1B, LINC00336, MYBL1, SHMT1, SYT15, MAPK15, LANCL2, ACSF3, MIR152, AP2B1, SMG7-AS1, RSU1, NGLY1, HNRNPR, NOS1AP,
EXOSC7, ACP6, OPHN1, LGALS1, OSBPL1A, RPL11, PPME1, FTL, BBIP1, IRAK1BP1, POLDIP2, PPCDC, MRPL46, ARHGAP10, SNORD12, KIAA0319L, IGF2BP1, MSANTD4, POLR3A, MIR148A, ADRB2, GCOM1, PATZ1, ANKRD44, MINDY4,
ALG12, RIOX1, PRPF4, GREM2, EDEM3, ANAPC10, TOM1L1, BTBD10, RMI2, TM9SF1, RMI1, FBXO45, LIN28B, FAM177A1, RPL41, ADGRF2P, OSBPL9, SURF6, CLUHP3, NCSTN, SLC43A3, BRWD1, CERT1, SNORA44, FGGY,
MRPL22, CTF1, IARS1, KGD4, HCST, DCUN1D1, MPC2, SLC39A13, GNB1L, APPL1, THBD, ASF1A, LOC100132891, RPS9, STK16, RIMKLB, FBL, CEP162, ASCL1, PIGB, MRPL35, CFAP70, LTAP1, TNIK, JADE2,
SH3KBP1, PPP1R16B, BCAR3, PDGFA, PDE3A, TMEM38A, HNRNPC, CUL7, ERVK13-1, SCAF4, PAFAH1B3, TDRD3, GIMAP6, IFT140, MRE11, H2BC17, RRP12, KLLN, SLC17A9, RHPN2, KCNK5, MIR4690, SFTPA2, EEF2, SNORD55,
GEMIN8P4, MIR4309, MIR4273, ARHGAP19-SLIT1, DBF4B, H4C8, HEY2, JOSD2, PHF20, RAPH1, RSKR, FST, TAF10, ALDOC, RNFT2, KLHL9, SLC25A23, SRPRA, IFIH1, LAMTOR1, GMPPA, EMC6, FXYD3, LOC100507600, FUCA1,
RUVBL2, CDC37L1, SLC19A2, ATP8A1, OPTN, INIP, CRKL, TMEM273, HILPDA, KCTD11, GARS1, ASCC1, AOPEP, TMEM14C, RND3, LOC728752, GPR137C, CFAP206, CHI3L2, H2AC4, PRKCI, MTDH, GLI3, FRS2, C9orf50,
SNHG29, KITLG, PHGDH, ENY2, RPL23AP7, PRELID2, GNPTAB, DIAPH2, KCNE2, KBTBD4, PIK3R4, NOSIP, LRRC1, POLR2J3, NCBP1, HPSE2, MIR3679, POLG, SNORD29, ADO, ACOT2, SP4, POM121C, EXOC5, SRF,
MIEF1, KDM5A, KEAP1, HBP1, OPN3, MIR4526, POU2F1, KAZALD1, RIPOR1, H3C3, CFL2, ACP5, LHFPL2, DUSP13B, MIR762, SMARCC1, EXOC3-AS1, TMEM107, BLOC1S5-TXNDC5, MIR4323, GET4, TMEM250, PNPLA2, GFI1B, HSPA9,
RPRD2, TOR3A, MITF, SCLT1, GSTM3, APPBP2, MSANTD3, POLR1A, SIDT2, OLFML3, LINC00226, FANCG, ATPAF2, MAP4K1, NPAT, PPP1R21, SNORD105, IFI6, OAZ2, ACSL3, SLC17A5, GMPPB, BRAF, SNHG6, RERE,
CAMSAP1, H4C6, ACO1, PRPF38A, CCP110, IQCC, RCBTB2, POLR2I, PIF1, GALK1, LETM2, DENND2C, ARL16, DMC1, FECH, MEIS1, CCDC9, CLN3, ACCS, GEM, PPP1R27, SUN1, AMFR, FOXG1, LIN54,
ANP32B, NSUN3, CUTC, COG5, DIMT1, SEH1L, AGK, RBM34, GPN2, LOC344967, FOXP4, HERC6, RNF20, MIR4683, INO80, CHEK2P2, TAGAP, PIGY, MS4A7, KATNAL1, L3MBTL3, ERG, GLIPR1, DNM2, IWS1,
TMEM121, CBX6, BRCA2, NALF1, SF3B3, RAB11FIP1, LOC642852, LINC00115, PEX13, HYPK, CEBPD, IFI27L1, THPO, EP300, MYEOV, PLEKHA8P1, SLC6A19, SARAF, MBLAC2, ADAMTSL5, RPP25, C2orf68, COL26A1, WASHC3, SPTBN2,
ARHGDIA, HCN3, HTR7, TGFB1, ARL6IP6, FAM201A, ROPN1L, CLCN6, BICRA, PLXNB3, SLC35H1, BCL9L, P2RX6, H1-10-AS1, SUCO, MED6, TNIP2, HERPUD2, BBS5, HHEX, DET1, SPEN-AS1, ABCF2, PCDHGB7, NDUFS7,
H2BC4, OAS2, ILF3, TADA2A, TBC1D2B, MIR18A, MIR1292, HOXC12, IPO11, RAB40C, MRI1, RORC, PTDSS2, RAB31, DDAH2, ADNP, CABIN1, TPD52L2, PPRC1, SRSF1, TEAD2, MAGOHB, CDK4, SKA2, GPRC5C,
LOC440600, CHTF18, NELFB, AFF4, POLR2F, FKBP4, ITGAL, HNMT, PLXNC1, GK, ASAP2, CCRL2, RBM15B, H2AC16, SMAP2, PPP2CA, PRPF18, CAV2, HOTTIP, NEK11, DKKL1, RAD21, CCDC8, MIER3, CIMIP6,
SSBP2, SYS1-DBNDD2, GAR1, EXT2, SNORA41, YJU2, SAMD10, PTOV1, HDAC6, LZTR1, HEXD, NDC80, RNF115, EXD1, LGALS3, GLS, JADE1, DORIP1, FOXA1, REDIC1, FLI1, PPP4C, TARS1, TLCD2, AIMP2,
LOC100506801, C9orf40, NONO, RCCD1, DEPTOR, NCAPD2, SP110, FAS-AS1, CSTPP1, SMIM15, RGL2, MIR3646, ARPC2, FOXP2, EARS2, CMTR2, PSMC5, CCDC171, GTF2IRD1, MIR365A, CRB3, TAF3, TFAM, PLOD2, EGFR,
REST, RNF10, CIB1, MRPS10, POLA2, GNS, AHR, OR1L3, ATP7B, MYCBP, EPHB3, CASP8, RPS5, DDHD2, NCOA2, ERMP1, DBF4, RFX7, PGAM2, SAPCD2, NKIRAS1, COX6B1, FBXO31, CENPL, CHTOP,
GPN3, HAUS5, C19orf48P, TBP, ARMC6, BBS12, ITGB7, LRCH1, DEDD, ANAPC11, CACUL1, CRLS1, AHCYL2, RPAP3, CCDC51, PITHD1, B4GALT2, ARK2N, RTRAF, GNRHR2, SATB2, EIF2B5, OGDH, TMEM91, SNORD43,
SLC25A17, LIN9, HNRNPUL1, INAFM1, AP2S1, RNF144A, LOC100126784, CIZ1, GYS1, SUGT1P3, PPP1R26, MXD3, GSTM2, FZD7, PYGB, EIF3D, LIPT1, ALAS1, NUDT12, ABAT, REPIN1, FANCM, SEC22A, FAM32A, NDUFAF2,
POLR2B, LINC01011, CREBZF, SFT2D2, ACTC1, SLC45A3, STAM2, ATL2, FLJ42351, CEBPG, PLAU, TAPBPL, PPARD, JPH2, DNAJC13, PEX11G, LINC01465, FUT2BP, CD33, HAX1, REEP5, SNORA63, OTUD3, LOC100507557, PHF11,
FKBP3, RHOV, CYB561, NUDT22, MORF4L1, DAZAP2, NUDC, ACAD10, PCBP1, CHST11, ARL5A, MARCHF6, KAZN, DYNC1LI1, ERMARD, L3HYPDH, ABCG2, EGLN3, NT5C3A, STX4, GNAQ, SART3, AP2A2, MINK1, RRP1,
KLHDC2, GMEB2, NOC4L, RPS4X, ADAM12, MIR646HG, TAS1R3, MRM2, SLIT2, PTGES3, NRBP1, GPSM2, CBX1, IFT122, TMEM184C, IP6K1, SMPDL3A, LOC100289495, GNG4, MRAS, HIPK3, AURKB, CPS1, MOGS, SNHG28,
TDRKH, EBI3, IFT25, TRAF3, SLC25A44, SAMTOR, SIL1, ASPSCR1, CEP95, NCK1, LRRC59, NOC3L, CLDND1, SNORA84, STK4, AQP7, MAP4K4, OR14I1, AGPAT4, RHOBTB2, RAB24, EPB41L5, ISOC1, RPL31, SH3BP2,
PTPN12, IRF2, FGF14-IT1, NF1, RAD1, RAB33A, C12orf42, RABIF, SNRPA, ITPA, HES4, PSMA4, IRF5, SCRN2, ZNF875, PKMYT1, MTRF1L, MIR4777, NSMAF, ID3, DEPDC5, TMEM248, SDHAF3, RND1, NDUFB7,
LARGE1, HINFP, ETNK1, EEIG2, CIPC, EBAG9, TMEM222, ARHGAP4, LAMC1, SLC66A2, ANKLE1, AARS1, DNAJC17, TRAPPC3, TEX14, HSPA1L, DLX1, CELSR3, DVL3, SUCLG2, GMDS, SMCHD1, FZD4, CD27, PELO,
EXOC3, ARHGAP30, P2RX5, DHRS11, SLC39A6, PIGO, RWDD1, DFFB, POMK, SLC38A12, CHST2, IL2RG, TMEM63B, TMEM8B, C9orf163, ST3GAL4, GSTA4, NEMF, ECPAS, KRT19, RCBTB1, EBNA1BP2, TPRG1L, CCNDBP1, EIF1B,
MED13, RELN, ENOX1, PABIR2, PGAM1, SNX11, TPGS1, GLMN, HYAL3, R3HCC1, C3orf38, FHIP1B, HARS2, METTL2B, SIX5, CHMP4B, ALKBH3, HDGF, CMC2, RPL34, SUGP2, CAAP1, ELOB, ARHGAP42, MAPDA,
SPTB, SPIN2B, C9orf43, SUMO3, H2AZ2, SF3B2, PNPLA7, KRABD4, H4C11, H3C13, SSNA1, METAP2, TOX, GPKOW, ATAD2, KMT5A, CASP3, FAM149B1, CASP6, LGALS12, ACTL10, SH2B1, CLASP1, CEP152, KAT2B,
MYO1E, NRDC, TCF25, MIR3661, INTS7, TJAP1, SOS1, HEMK1, BSG, C2orf69, LGR4, OSGEPL1, BOLA3, PCSK9, CALB1, HPCA, BAMBI, LRRC58, DNMT3B, GPR65, AKAP5, FAAH2, RABGGTB, MIR144, PLPP1,
ATP1B3, FAM78A, LOC100131655, SMC1A, PPIG, STAM, LYRM7, SULT2B1, GADD45B, RASGRP2, TPD52, DGKD, NECTIN3, NRP1, HMX3, TM9SF3, TMEM106B, MYO1C, TMEM138, OFD1, ARPC4, SRRM3, FOXP3, LINC00221, POC1B-GALNT4,
LHB, CDC34, TCF3, BAG2, PHF19, LARP1B, SLCO4A1, MTPN, TMEM53, RC3H2, CDK17, TAX1BP1, FAM50B, TBC1D14, SYTL3, DSCR9, AGA, KIAA2013, PARN, GUK1, MBIP, ARPIN-AP3S2, GALNT6, MRPL3, TACC3,
ADGRG3, SIAH1, CDK16, LMTK3, COL13A1, LENEP, BRMS1L, EFCAB11, DNAJC15, FBXO24, CDK1, PDGFRB, SLC5A6, TPM4, NUP107, IMP4, RPL13AP5, EXOC8, GRWD1, MYG1, NEK10, F2RL3, KIF13A, PRLR, PRXL2B,
IL40, ALG2, ITPR3, MZB1, CTC1, MIR4437, CAPNS1, PCDH7, MPHOSPH10, MIR141, PPY, KPTN, L3MBTL2, MIPEP, SKP2, MRPS17, SYMPK, PPP2R1B, LCTL, RNF185, CALR3, APIP, MNX1, KIAA0513, CCDC38,
SNORD35B, GMFB, GLG1, ANKRD36, MED31, CLP1, HCG25, EIF2A, PTGES2, CCR7, HMMR, SSR2, EXOC6B, MTO1, MIR4651, MCM4, EIF3F, LOC100130950, MTERF2, RBM38, EPHA1, PMS2P1, NOP9, SNORD44, APH1A,
NOC2L, TMEM139, DPY30, MRGBP, TBC1D1, AGPAT3, PDIK1L, LUC7L2, KCTD7, TNFRSF13C, ANGEL2, E2F6, MIR3178, ANGPTL6, RAB27A, KDELR2, SERINC3, RASSF4, LDHA, RHOB, NOG, PSMA3, KCNN4, APBA3, LINC00472

Link: http://www.ncbi.nlm.nih.gov/gene/2002
